# tryptophan catabolic process (GO:0006569)

Organism: Caenorhabditis elegans
Source: WormEnrichr library GO Biological Process GeneRIF Predicted zscore
Set type: genes predicted for the term from their co-expression with genes already linked to it

Genes (200):
sbt-1, acy-1, glb-24, F28E10.1, sipa-1, gpr-158, srsy-2, apt-9, nep-21, kcnl-1, unc-7, H10E21.5, arcp-1, jnk-1, dyn-1, tag-180, trk-1, marc-5, pitp-1, K09E4.4, nlp-99, sem-4, soc-2, rab-3, F14B8.5,
mec-18, Y9C2UA.1, ida-1, tmc-1, exc-5, nep-26, unc-49, cmk-1, ceh-18, cpna-5, K02F2.5, hda-4, unc-36, ncx-2, cutl-15, kin-1, kcc-2, dlk-1, F10E7.9, mpz-1, ncx-4, madd-4, shl-1, T23F2.2, pdf-1,
F21D12.3, tpa-1, W05F2.7, pghm-1, flp-9, gpcp-1, T28D6.5, aat-5, clip-1, cdk-14, ZC581.9, ZK265.7, unc-58, gpa-7, unc-18, C34F6.10, egl-15, B0198.3, mdl-1, cka-2, lin-14, tom-1, unc-2, unc-79, unc-10,
ccb-1, kin-29, zfh-2, dpf-1, gbb-2, lin-2, nlp-8, unc-14, dgk-5, dop-5, mrp-1, rbf-1, lron-3, pdfr-1, F54G2.1, unc-1, snt-4, dyc-1, saeg-1, flp-19, jip-1, mfsd-6, nrsn-1, nssp-70, unc-103,
unc-13, rhgf-1, exp-2, abts-3, acy-3, egl-8, lev-10, tax-6, T12A7.2, T13H5.1, bam-2, F54E4.3, dop-2, H11E01.3, ptl-1, npr-28, nep-11, mig-39, rgs-6, sad-1, gar-2, unc-104, ptp-1, egl-44, nhr-1,
clh-2, aex-3, zyx-1, K05F1.6, lgc-39, atgp-1, ncs-2, exc-7, gbb-1, ilcr-1, klp-4, unc-43, nhr-45, nlg-1, cab-1, unc-80, unc-82, slo-2, shk-1, Y73F8A.5, VM106R.1, daf-5, hif-1, cdka-1, hlh-30,
mef-2, bug-1, pde-6, qui-1, jun-1, inx-1, lec-3, slo-1, seb-3, wdr-62, pde-4, syd-1, kin-2, H01G02.3, rig-6, unc-53, camt-1, dmsr-8, unc-73, frm-3, C26D10.6, pde-1, gsa-1, xbx-5, jph-1,
deb-1, nlp-14, rpy-1, nrx-1, nlp-13, unc-9, unc-41, mec-1, tyra-3, dmsr-1, DH11.5, cha-1, R13H4.5, egl-19, egl-21, T28D6.4, cal-4, F32B5.7, plc-1, K02A6.3, gfrl-1, spv-1, twk-17, ckr-2, lim-9
